Curated Gene Ontology annotations of one organism
Evidence codes: ISS sequence or structural similarity

GTPase activity (molecular function, GO:0003924)
- L (RNA-directed RNA polymerase L): enables, ISS

negative stranded viral RNA replication (biological process, GO:0039689)
- L: involved in, ISS

host cell cytoplasm (cellular component, GO:0030430)
- L: located in, ISS

Organism: European bat lyssavirus 2 strain RV1333
